galactitol-1-phosphate 5-dehydrogenase activity
Pseudomonas aeruginosa PAO1, Gene Ontology annotations

Catalysis of the reaction: galactitol-1-phosphate + NAD+ = D-tagatose 6-phosphate + NADH + H+.

Identifier: GO:0008868
Parent terms: is a oxidoreductase activity, acting on the CH-OH group of donors, NAD or NADP as acceptor
Aspect: molecular function
Evidence codes: IBA biological aspect of ancestor

Genes annotated directly (2):
- PA4097 (alcohol dehydrogenase): enables, IBA
- PA4153 (2,3-butanediol dehydrogenase): enables, IBA
